Organism: Homo sapiens
Source: Harmonizome dataset GeneSigDB Published Gene Signatures
Set type: PubMedID
Association: gene-PubMedID associations by PubMedID of publication reporting gene signature
Measurement: association by data aggregation

Genes (155):
ABI3, ABTB2, ACTN4, AGER, AGPAT4, AKAP9, ANXA2, ANXA3, ARAP3, ARID5B, ARL6IP5, ARPC2, ART3, ATRN, BICD2, CALCRL, CALD1, CARD10, CAVIN1, CAVIN3, CBFA2T3, CD109, CD200, CHAMP1, CHRNB1,
CHST1, CLASP2, CLEC10A, CMTM8, CNR2, COQ10B, CPNE8, CRIM1, CXCL12, DDX49, DLK1, DOCK4, DRAM1, DUSP1, DYSF, EHD4, EMILIN1, EML1, EMP3, ENG, ESM1, ETS1, FAM13B, FAM43A, FHOD1,
FKBP7, FOXC1, FYN, GDF5, GIMAP5, GIMAP8, GOLIM4, HAUS6, HILPDA, HLX, HSPB1, ID1, ID3, IER5, IFITM3, IMP3, INF2, ITPKB, KCNG2, KDM6A, LAMB2, LMO2, LOXL2, LRRC49, LUC7L2,
MAPK12, MARVELD1, MDFIC, MECOM, MECP2, METAP1D, MFGE8, MMP17, MNDA, MRC2, MYCT1, MYLIP, MYLK, MYO1E, MYOM2, NBL1, NCF2, NELL2, NES, NHERF2, NID1, NID2, NOL7, NOSTRIN, NOTCH1,
NR2C2, PDCD4, PDLIM2, PLCE1, PLEKHG1, PLEKHM2, PLPP3, PPP1R18, PRX, PTN, QKI, RAMP2, RBFOX2, RFLNA, RGS2, RHBDL3, RHOB, RIPOR1, ROBO4, RTP4, SCARF2, SEPTIN11, SGK1, SH2B3, SH2D3C,
SIPA1L2, SLC6A6, SLCO2A1, SMARCA4, SNX31, SOX17, SPCS2, SRGN, STK10, STON1, SYF2, TBKBP1, TBX3, TCF21, TERF2, TIAL1, TJP1, TMEM109, TMSB4X, TNS2, TSPAN2, UACA, VASN, VGLL4, VIM,
WBP2, WIF1, ZDHHC14, ZNF608, ZSWIM5

Gene set: 16498405-TableS7
Study: PMID:16498405
Link: http://genesigdb.org/genesigdb/signaturedetail.jsp?signatureId=16498405-TableS7
